Organism: Homo sapiens
Source: Harmonizome dataset GeneRIF Biological Term Annotations
Set type: biological term
Association: gene-biological term associations from literature-supported statements describing functions of genes
Measurement: association by literature curation

Genes (96):
A3GALT2 ADAMTS13 ADIPOQ AKR1B1 ALK ANXA1 APC APP ARMS2 ATF4 ATXN1 AVP BAG3 BAK1 BAX BDNF BMP2 BRAF BRCA1 BRCA2 CAV1 CAV2 CR1 DNTT DPYSL2
EGF EGFR EGR1 FASN FGF2 FHL1 FOXP3 FSHR GJA1 GJA5 GSTP1 HCN4 HSPB1 HTR1A HTT IDO2 IGF1 IGF2 IL1B KCNV2 KEAP1 KIT KMO KRAS LMO4
MDM2 MDM4 MGMT MIR140 MIR155 MIR34B MIR34C MKI67 MYOC NFE2L2 NGFR NPR1 NPY1R NRL OLFM4 P2RX7 PCDH10 PPP1R14A PRNP PROM1 PTGS2 RALGDS RAP1A RARB RASGRF1
RASSF1 REG1A ROR2 RP2 RPE65 RPGR RXRA RYR2 SDC1 SEMA3C TACR1 TERT TFPI TLR2 TLR4 TMEFF2 TNF TNFSF11 TP53 UGDH WNT2B

Gene list: field
